Organism: Homo sapiens
Source: Harmonizome dataset PFOCR Pathway Figure Associations 2024
Set type: pathway
Association: protein-pathway associations extracted from figures in published literature
Measurement: association by literature curation

Genes (127):
- ACOT11 (acyl-CoA thioesterase 11)
- ACOT2 (acyl-CoA thioesterase 2)
- ACSBG1 (acyl-CoA synthetase bubblegum family member 1)
- ACSM3 (acyl-CoA synthetase medium chain family member 3)
- ACSS1 (acyl-CoA synthetase short chain family member 1)
- AK8 (adenylate kinase 8)
- ALAS2 (5'-aminolevulinate synthase 2)
- ALDH3B2 (aldehyde dehydrogenase 3 family member B2)
- ALDOC (aldolase, fructose-bisphosphate C)
- ALOX12 (arachidonate 12-lipoxygenase, 12S type)
- ALOX5AP (arachidonate 5-lipoxygenase activating protein)
- AMPD1 (adenosine monophosphate deaminase 1)
- ANGPT2 (angiopoietin 2)
- AOC3 (amine oxidase copper containing 3)
- AOX1 (aldehyde oxidase 1)
- ARG1 (arginase 1)
- ATP12A (ATPase H+/K+ transporting non-gastric alpha2 subunit)
- B3GNT6 (UDP-GlcNAc:betaGal beta-1,3-N-acetylglucosaminyltransferase 6)
- B3GNT8 (UDP-GlcNAc:betaGal beta-1,3-N-acetylglucosaminyltransferase 8)
- BAAT (bile acid-CoA:amino acid N-acyltransferase)
- BMP6 (bone morphogenetic protein 6)
- CADM1 (cell adhesion molecule 1)
- CARNS1 (carnosine synthase 1)
- CBS (cystathionine beta-synthase)
- CCL2 (C-C motif chemokine ligand 2)
- CEACAM1 (CEA cell adhesion molecule 1)
- CHAD (chondroadherin)
- CHRM1 (cholinergic receptor muscarinic 1)
- CHST5 (carbohydrate sulfotransferase 5)
- CISH (cytokine inducible SH2 containing protein)
- COL1A2 (collagen type I alpha 2 chain)
- COL3A1 (collagen type III alpha 1 chain)
- COL6A3 (collagen type VI alpha 3 chain)
- COL8A1 (collagen type VIII alpha 1 chain)
- COL9A2 (collagen type IX alpha 2 chain)
- COLGALT2 (collagen beta(1-O)galactosyltransferase 2)
- CRIP3 (cysteine rich protein 3)
- CXCL10 (C-X-C motif chemokine ligand 10)
- CYP17A1 (cytochrome P450 family 17 subfamily A member 1)
- CYP2S1 (cytochrome P450 family 2 subfamily S member 1)
- DAPK1 (death associated protein kinase 1)
- DGKI (diacylglycerol kinase iota)
- EGFR (epidermal growth factor receptor)
- EIF5 (eukaryotic translation initiation factor 5)
- ELF5 (E74 like ETS transcription factor 5)
- ELN (elastin)
- FHIT (fragile histidine triad diadenosine triphosphatase)
- FN3K (fructosamine 3 kinase)
- FOSL1 (FOS like 1, AP-1 transcription factor subunit)
- GBGT1 (globoside alpha-1,3-N-acetylgalactosaminyltransferase 1 (FORS blood group))
- GBP6 (guanylate binding protein family member 6)
- GCH1 (GTP cyclohydrolase 1)
- GGT6 (gamma-glutamyltransferase 6)
- GPD1 (glycerol-3-phosphate dehydrogenase 1)
- GRB10 (growth factor receptor bound protein 10)
- GRIN1 (glutamate ionotropic receptor NMDA type subunit 1)
- GSTA3 (glutathione S-transferase alpha 3)
- GSTA4 (glutathione S-transferase alpha 4)
- GSTM1 (glutathione S-transferase mu 1)
- GXYLT2 (glucoside xylosyltransferase 2)
- HACD1 (3-hydroxyacyl-CoA dehydratase 1)
- HAO2 (hydroxyacid oxidase 2)
- HHIP (hedgehog interacting protein)
- HS3ST3A1 (heparan sulfate-glucosamine 3-sulfotransferase 3A1)
- HS6ST2 (heparan sulfate 6-O-sulfotransferase 2)
- IBSP (integrin binding sialoprotein)
- ICAM1 (intercellular adhesion molecule 1)
- IFIT3 (interferon induced protein with tetratricopeptide repeats 3)
- IGF2 (insulin like growth factor 2)
- INPP5D (inositol polyphosphate-5-phosphatase D)
- ITGA10 (integrin subunit alpha 10)
- ITGAM (integrin subunit alpha M)
- KPRP (keratinocyte proline rich protein)
- LAMA3 (laminin subunit alpha 3)
- LIPK (lipase family member K)
- LPAR4 (lysophosphatidic acid receptor 4)
- MALL (mal, T cell differentiation protein like)
- MEST (mesoderm specific transcript)
- MGAT5B (alpha-1,6-mannosylglycoprotein 6-beta-N-acetylglucosaminyltransferase B)
- MMP3 (matrix metallopeptidase 3)
- MUC13 (mucin 13, cell surface associated)
- MYC (MYC proto-oncogene, bHLH transcription factor)
- MYLK (myosin light chain kinase)
- NFATC2 (nuclear factor of activated T cells 2)
- NKD2 (NKD inhibitor of Wnt signaling pathway 2)
- NMUR1 (neuromedin U receptor 1)
- NOS1 (nitric oxide synthase 1)
- NR4A3 (nuclear receptor subfamily 4 group A member 3)
- NRARP (NOTCH regulated ankyrin repeat protein)
- NRG2 (neuregulin 2)
- OGN (osteoglycin)
- PDE5A (phosphodiesterase 5A)
- PDE7B (phosphodiesterase 7B)
- PDE9A (phosphodiesterase 9A)
- PDGFD (platelet derived growth factor D)
- PDZD2 (PDZ domain containing 2)
- PGLYRP1 (peptidoglycan recognition protein 1)
- PIGR (polymeric immunoglobulin receptor)
- PIK3AP1 (phosphoinositide-3-kinase adaptor protein 1)
- PIK3CG (phosphatidylinositol-4,5-bisphosphate 3-kinase catalytic subunit gamma)
- PLA2G3 (phospholipase A2 group III)
- PLCB1 (phospholipase C beta 1)
- PRKAA2 (protein kinase AMP-activated catalytic subunit alpha 2)
- PTK6 (protein tyrosine kinase 6)
- PTPRZ1 (protein tyrosine phosphatase receptor type Z1)
- PYGM (glycogen phosphorylase, muscle associated)
- RAPGEF3 (Rap guanine nucleotide exchange factor 3)
- RAPGEF4 (Rap guanine nucleotide exchange factor 4)
- RASAL1 (RAS protein activator like 1)
- RASGRP1 (RAS guanyl releasing protein 1)
- RASGRP3 (RAS guanyl releasing protein 3)
- RGS14 (regulator of G protein signaling 14)
- RORC (RAR related orphan receptor C)
- RPS6KA5 (ribosomal protein S6 kinase A5)
- SAA2 (serum amyloid A2)
- SELENBP1 (selenium binding protein 1)
- SGPP2 (sphingosine-1-phosphate phosphatase 2)
- SORD (sorbitol dehydrogenase)
- THBS2 (thrombospondin 2)
- THEM5 (thioesterase superfamily member 5)
- TMLHE (trimethyllysine hydroxylase, epsilon)
- TNF (tumor necrosis factor)
- TNFSF15 (TNF superfamily member 15)
- VIM (vimentin)
- WNT4 (Wnt family member 4)
- WNT5B (Wnt family member 5B)
- XPNPEP2 (X-prolyl aminopeptidase 2)

Set: PMC10223558__F5
Networking among differentially expressed genes (DEGs) and pathways identified via GSEA (Pathway Figure Optical Character Recognition, )
Study: PMC10223558
Link: https://pfocr.wikipathways.org/figures/PMC10223558__F5.html
